# neuromast development

Organism: Danio rerio
Source: FishEnrichr library Phenotype GeneRIF Predicted zscore
Set type: genes predicted for the term from their co-expression with genes already linked to it

Genes (71):
abcc6a, abrab, adgra2, adgrg6, and1, and2, angptl2b, aqp3a, atp1b1a, bmp2a, boc, cdon, col12a1b, col1a1a, col1a1b, creb3l2, csrp1a, disp1, dlx2a, dlx3b, dlx5a, ednraa, egfra, fbln1, fbn3,
fgf10a, fgfr2, fgfrl1b, flot2a, foxc1b, gli2a, hapln1a, hes1, hey1, hmcn2, hnf1ba, igf1rb, itga8, jag1b, jdp2b, klf2b, klf6a, ldb2a, lpar1, lrp2a, lrp5, mmp11a, mmp14a, mmp15b, mmp2,
mul2, notch2, ntn2, pax9, pdgfra, pdgfrb, plod1a, prdm5, ren, sfrp2, slc26a6l1, slc4a2a, sox5, tfap2c, tgfb1a, twist1a, twist3, vap, wnt5b, yap1, zbtb16a
